NUTM2A-AS1 (Homo sapiens): relations recorded in curated interaction databases

NUTM2A-AS1 interacts with DDX39A (BioGRID) [PMID 32393512].